Organism: Homo sapiens
Source: miEAA, NPInter mature

microRNAs (6):
- hsa-miR-92a-1-5p
- hsa-miR-92b-3p
- hsa-miR-367-3p
- hsa-miR-363-5p
- hsa-miR-106a-3p
- hsa-miR-25-3p

microRNA set: RP11-196G11.4
